Gene set: OCHRATOXIN A
Species: Homo sapiens
Database: Harmonizome dataset DGIdb Drug Targets 2026
Description: A phenylalanine derivative resulting from the formal condensation of the amino group of L-phenylalanine with the carboxy group of (3R)-5-chloro-8-hydroxy-3-methyl-1-oxo-3,4-dihydro-1H-2-benzopyran-7-carboxylic acid. It is among the most widely occurring food-contaminating mycotoxins, produced by Aspergillus ochraceus, Aspergillus carbonarius and Penicillium verrucosum. (Chemical Entities of Biological Interest Ontology, CHEBI_7719)
Link: https://dgidb.org/results?searchType=drug&searchTerms=OCHRATOXIN A
Set type: drug
Association: protein-drug associations by data aggregation and curation
Measurement: association by data aggregation

Genes (9):
- NR1H4 (nuclear receptor subfamily 1 group H member 4)
- NFKB1 (nuclear factor kappa B subunit 1)
- THRB (thyroid hormone receptor beta)
- PPARD (peroxisome proliferator activated receptor delta)
- NR3C1 (nuclear receptor subfamily 3 group C member 1)
- PPARG (peroxisome proliferator activated receptor gamma)
- ESR1 (estrogen receptor 1)
- TP53 (tumor protein p53)
- VDR (vitamin D receptor)
